microRNA set: TNS2
Species: Homo sapiens
Database: miEAA, miRTarBase mature

microRNAs (2):
hsa-miR-26b-5p hsa-miR-335-5p
